# regulation of chemokine production

Organism: Sus scrofa
Source: Gene Ontology annotations
Aspect: biological process
Evidence codes: IEA electronic annotation

Any process that modulates the frequency, rate, or extent of chemokine production.

Genes annotated directly (1):
- SNAI2 (snail family transcriptional repressor 2): involved in, IEA

Further genes annotated to more specific terms (50):
ADAM17, ADCYAP1, ADIPOQ, AGER, AIRE, ALOX15B, APOD, APP, ARG2, AZU1, C5, CD24, CD74, CHIA, CLEC7A, CSF1R, DHX35, EGR1, ELANE, F2RL1, HAVCR2, IFNG, IL17F, IL17RA, IL33,
IL33R, IL6, IL7, LPL, MAVS, MIF, MUL1, NR1H4, OAS1, PYCARD, SELENOK, SIGIRR, SYK, TGFB1, TICAM2, TIRAP, TLR2, TLR3, TLR4, TLR7, TLR9, TNF, TREM2, TWIST1, WNT5A

Identifier: GO:0032642
Parent terms: is a regulation of cytokine production
Regulates: regulates chemokine production
Child terms with annotated genes: regulation of fractalkine production (1); negative regulation of chemokine production (9); positive regulation of chemokine production (42); regulation of monocyte chemotactic protein-1 production (9); regulation of macrophage inflammatory protein 1 alpha production (2); regulation of chemokine (C-C motif) ligand 4 production (1); regulation of chemokine (C-C motif) ligand 5 production (5); regulation of IP-10 production (3); regulation of chemokine (C-X-C motif) ligand 1 production (2); regulation of chemokine (C-X-C motif) ligand 2 production (8)
